Organism: Mus musculus
Source: DIANA-TarBase v9

Targets supported by HITS-CLIP (4):
- Ecpas (Ecm29 proteasome adaptor and scaffold)
- Eif4g2 (eukaryotic translation initiation factor 4, gamma 2)
- Srebf2 (sterol regulatory element binding factor 2)
- Topors (topoisomerase I binding, arginine/serine-rich)

microRNA: mmu-miR-3082-3p
